Organism: Mus musculus
Source: miEAA, miRWalk GO mature

microRNAs (9):
- mmu-miR-136-5p
- mmu-miR-15a-5p
- mmu-miR-181a-5p
- mmu-miR-223-3p
- mmu-miR-301b-3p
- mmu-miR-340-5p
- mmu-miR-425-5p
- mmu-miR-541-5p
- mmu-miR-7b-5p

microRNA set: GO0031513 nonmotile primary cilium
